Hypertrophy, Left Ventricular
Homo sapiens, Comparative Toxicogenomics Database

Identifier: MESH:D017379

Marker or mechanism genes (32):
- ACE (angiotensin I converting enzyme): PMID 8349331
- ACTA1 (actin alpha 1, skeletal muscle): PMID 10601118
- ADRB3 (adrenoceptor beta 3): PMID 17345787
- AGT (angiotensinogen): PMID 10805403, 14644620, 14751847, 18679781, 24688123
- AGTR2 (angiotensin II receptor type 2): PMID 20467270
- AHR (aryl hydrocarbon receptor): PMID 14644620, 31016362
- CKB (creatine kinase B): PMID 11406506
- CKM (creatine kinase, M-type): PMID 11406506
- CMA1 (chymase 1): PMID 14620933
- COL1A1 (collagen type I alpha 1 chain): PMID 11181017
- COL3A1 (collagen type III alpha 1 chain): PMID 11181017
- CTNNB1 (catenin beta 1): PMID 29394407
- EDN1 (endothelin 1): PMID 10601118, 15486036
- FN1 (fibronectin 1): PMID 11181017
- GAA (alpha glucosidase): PMID 11328962
- GDF15 (growth differentiation factor 15): PMID 19505289
- HBEGF (heparin binding EGF like growth factor): PMID 9709397
- HRH2 (histamine receptor H2): PMID 30310171
- MIR133A-2: PMID 28751527
- MTOR (mechanistic target of rapamycin kinase): PMID 19289642
- MYC (MYC proto-oncogene, bHLH transcription factor): PMID 21472269
- NPPA (natriuretic peptide A): PMID 10755198, 9455993
- PAMR1 (peptidase domain containing associated with muscle regeneration 1): PMID 28751527
- PNPLA2 (patatin like domain 2, triacylglycerol lipase): PMID 35218467
- PPP3CA (protein phosphatase 3 catalytic subunit alpha): PMID 18344631
- PPP3R1 (protein phosphatase 3 regulatory subunit B, alpha): PMID 18344631
- PTPRF (protein tyrosine phosphatase receptor type F): PMID 28751527
- REN (renin): PMID 18679781, 8349331
- REN2: PMID 9595497
- RPS6KB1 (ribosomal protein S6 kinase B1): PMID 19289642
- SIRT6 (sirtuin 6): PMID 35798905
- STK11 (serine/threonine kinase 11): PMID 19289642
